Curated Gene Ontology annotations of one organism
Evidence codes: EXP inferred from experiment; IDA direct assay

A2-type glycerophospholipase activity (molecular function, GO:0004623)
- P86803 (Basic phospholipase A2 BmjeTX-I): enables, IDA PMID:20195718
- P86804 (Basic phospholipase A2 BmjeTX-II): enables, IDA PMID:20195718
- B3A0N3 (Basic phospholipase A2 Bmaj-9): enables, IDA

L-amino-acid oxidase activity (molecular function, GO:0001716)
- P0CJ40 (L-amino-acid oxidase): enables, EXP PMID:19944711

endopeptidase activity (molecular function, GO:0004175)
- P86802 (Snake venom metalloproteinase HF-1): enables, IDA PMID:20607373

serine-type endopeptidase activity (molecular function, GO:0004252)
- P0DJE9 (Thrombin-like enzyme TLBm): enables, IDA (has input UniProtKB:P00734) PMID:19931298

toxin activity (molecular function, GO:0090729)
- P86803: enables, IDA PMID:20195718
- P86804: enables, IDA PMID:20195718

cytolysis in another organism (biological process, GO:0051715)
- P86803: involved in, IDA (occurs in skeletal muscle myoblast) PMID:20195718
- P86804: involved in, IDA (occurs in skeletal muscle myoblast) PMID:20195718

phospholipid catabolic process (biological process, GO:0009395)
- P86803: involved in, IDA PMID:20195718
- P86804: involved in, IDA PMID:20195718
- B3A0N3: involved in, IDA

venom-mediated edema (biological process, GO:0044398)
- P86803: involved in, IDA PMID:20195718

venom-mediated fibrinogenolysis (biological process, GO:0044485)
- P0DJE9: involved in, IDA in interaction with taxon 9606 PMID:19931298

venom-mediated muscle damage in another organism (biological process, GO:0044521)
- P86803: involved in, IDA PMID:20195718
- P86804: involved in, IDA PMID:20195718

venom-mediated perturbation of transmission of nerve impulse (biological process, GO:0044487)
- B3A0N3: involved in, IDA

venom-mediated platelet aggregation (biological process, GO:0044478)
- P0DJE9: involved in, IDA PMID:19931298

extracellular region (cellular component, GO:0005576)
- P0DI92 (Phospholipase A2 homolog BmarPLA2): located in, EXP PMID:20036276; located in, EXP PMID:19944711
- P86802: located in, IDA PMID:20607373
- P0DJE9: located in, IDA PMID:19931298
- P0CJ40: located in, EXP PMID:19944711
- P86803: located in, IDA PMID:20195718
- P86804: located in, IDA PMID:20195718
- B3A0N3: located in, IDA
- P0DUP9 (Basic phospholipase A2 homolog BmajPLA2-II): located in, EXP PMID:28390830

Organism: Bothrops marajoensis
